miR-129-5p
Homo sapiens, LncTarD

Negatively regulated targets (2):
- GACAT3 (gastric cancer associated transcript 3): Gastric cancer, sponge, prognosis(-); PMID 24969565
- GSTP1P1 (glutathione S-transferase pi 1 pseudogene 1): Osteosarcoma, sponge, cell proliferation(-); PMID 33732018
